# GO0003896 dna primase activity

Organism: Homo sapiens
Source: miEAA, miRWalk GO mature

microRNAs (12):
- hsa-let-7b-5p
- hsa-miR-124-3p
- hsa-miR-15a-5p
- hsa-miR-16-5p
- hsa-miR-192-5p
- hsa-miR-193b-3p
- hsa-miR-197-3p
- hsa-miR-215-5p
- hsa-miR-24-3p
- hsa-miR-26b-5p
- hsa-miR-30a-5p
- hsa-miR-34a-5p
